Relations of Homo sapiens TRAF3 in MSigDB transcription factor motif sets, through Pathway Commons

TRAF3 has its expression controlled by ALX1; BACH1; ETS2; FOXC1; HNF4A; IL10; JUN; MEIS1; NFE2; POU2F1; POU6F1; REPIN1; SMAD4; STAT5A; STAT6; TGIF1; TRAF4; YY1.